Set: neuroendocrine carcinoma
Species: Homo sapiens
Database: Harmonizome dataset DISEASES Text-mining Gene-Disease Association Evidence Scores
Description: A carcinoma that derives_from neuroendocrine cells. (Human Disease Ontology, DOID_1800)
Set type: disease
Association: gene-disease associations from automated text-mining of biomedical literature
Measurement: association by text-mining

Genes (84):
- SYP (synaptophysin)
- CHGA (chromogranin A)
- ENO2 (enolase 2)
- KRT20 (keratin 20)
- NCAM1 (neural cell adhesion molecule 1)
- SST (somatostatin)
- KRT7 (keratin 7)
- ADGRG4 (adhesion G protein-coupled receptor G4)
- CALCA (calcitonin related polypeptide alpha)
- NKX2-1 (NK2 homeobox 1)
- OR51E1 (olfactory receptor family 51 subfamily E member 1)
- CNN1 (calponin 1)
- ASCL1 (achaete-scute family bHLH transcription factor 1)
- B3GAT1 (beta-1,3-glucuronyltransferase 1)
- GAST (gastrin)
- POMC (proopiomelanocortin)
- TAGLN (transgelin)
- TP53 (tumor protein p53)
- KRT8 (keratin 8)
- MEN1 (menin 1)
- GRP (gastrin releasing peptide)
- PPY (pancreatic polypeptide)
- PGR (progesterone receptor)
- CDX2 (caudal type homeobox 2)
- NEUROD1 (neuronal differentiation 1)
- PTPRC (protein tyrosine phosphatase receptor type C)
- APOLD1 (apolipoprotein L domain containing 1)
- SLC18A1 (solute carrier family 18 member A1)
- CDKN2A (cyclin dependent kinase inhibitor 2A)
- KRT5 (keratin 5)
- KRT19 (keratin 19)
- GCG (glucagon)
- SPOCK1 (SPARC (osteonectin), cwcv and kazal like domains proteoglycan 1)
- ESR1 (estrogen receptor 1)
- MCC (MCC regulator of Wnt signaling pathway)
- CDH1 (cadherin 1)
- LUZP4 (leucine zipper protein 4)
- BACH1 (BTB domain and CNC homolog 1)
- CXCL14 (C-X-C motif chemokine ligand 14)
- ERBB2 (erb-b2 receptor tyrosine kinase 2)
- SSTR2 (somatostatin receptor 2)
- INSM1 (INSM transcriptional repressor 1)
- PDYN (prodynorphin)
- NKX2-3 (NK2 homeobox 3)
- SERPINA10 (serpin family A member 10)
- VIP (vasoactive intestinal peptide)
- PAX5 (paired box 5)
- ISL1 (ISL LIM homeobox 1)
- BCL9 (BCL9 transcription coactivator)
- NPS (neuropeptide S)
- VASH1 (vasohibin 1)
- LCN1 (lipocalin 1)
- PIP (prolactin induced protein)
- VGF (VGF nerve growth factor inducible)
- AFP (alpha fetoprotein)
- KRT14 (keratin 14)
- TIMP3 (TIMP metallopeptidase inhibitor 3)
- SMUG1 (single-strand-selective monofunctional uracil-DNA glycosylase 1)
- PNMA2 (PNMA family member 2)
- SMARCA4 (SWI/SNF related BAF chromatin remodeling complex subunit ATPase 4)
- PAX2 (paired box 2)
- FOXN1 (forkhead box N1)
- RGMB (repulsive guidance molecule BMP co-receptor b)
- SLC18A2 (solute carrier family 18 member A2)
- BCAM (basal cell adhesion molecule (Lutheran blood group))
- MKI67 (marker of proliferation Ki-67)
- MLH3 (mutL homolog 3)
- MUC2 (mucin 2, oligomeric mucus/gel-forming)
- MUC6 (mucin 6, oligomeric mucus/gel-forming (gene/pseudogene))
- PCYT1A (phosphate cytidylyltransferase 1A, choline)
- PDGFRA (platelet derived growth factor receptor alpha)
- LY75 (lymphocyte antigen 75)
- SSTR4 (somatostatin receptor 4)
- PAX8 (paired box 8)
- SSTR1 (somatostatin receptor 1)
- PTGER4 (prostaglandin E receptor 4)
- FBLN5 (fibulin 5)
- NKX2-2 (NK2 homeobox 2)
- TG (thyroglobulin)
- CHGB (chromogranin B)
- GPC3 (glypican 3)
- MTOR (mechanistic target of rapamycin kinase)
- IGF2 (insulin like growth factor 2)
- KLK3 (kallikrein related peptidase 3)
